Organism: Homo sapiens
Source: Probes & Drugs

Targets (5):
- IMPA1 (inositol monophosphatase 1): biochemical pActivity 4.75
- MAPT (microtubule associated protein tau): biochemical pActivity 5.05
- NADD: biochemical pActivity 4.39
- RXFP1 (relaxin family peptide receptor 1): biochemical pActivity 4.7
- SMN1 (survival of motor neuron 1, telomeric): biochemical pActivity 4.85

Compound: DZ9
